Organism: Homo sapiens
Source: Enrichr library Enrichr Users Contributed Lists 2020
Set type: gene lists contributed by users
Resource: https://maayanlab.cloud/Enrichr

Genes (16):
AMACR, COL26A1, COL4A3, CTNNAL1, FHOD3, LOXL1, MZT2A, MZT2B, PMFBP1, RNF223, SLCO1B1, SLCO1B3, SLCO1B7, TAF2, TYR, ZNF276

Set: enrichment in MetS
